Ddb1-Ckn1 complex
Candida dubliniensis CD36, Gene Ontology annotations

A heterodimeric nucleotide-excision repair complex that is involved in transcription-coupled repair. The subunits are known as Ddb1 and Ckn1 in S. pombe; Ddb1 contains a motif called the DDB-box that interacts with adaptor proteins for DDB1/cullin 4 ubiquitin ligases.

Identifier: GO:0070912
Parent terms: is a nucleotide-excision repair complex
Aspect: cellular component
Evidence codes: IEA electronic annotation

Genes annotated directly (1):
- CD36_82760 (uncharacterized protein): part of, IEA
